# monocarboxylic acid transport

Organism: Xenopus tropicalis
Source: Gene Ontology annotations
Aspect: biological process
Evidence codes: IEA electronic annotation

The directed movement of monocarboxylic acids into, out of or within a cell, or between cells, by means of some agent such as a transporter or pore.

Genes annotated directly: acts upstream of or within, IEA (4):
- LOC100491288 (monocarboxylate transporter 2)
- slc16a1 (solute carrier family 16 member 1)
- slc16a3 (solute carrier family 16 member 3)
- slc16a7 (solute carrier family 16 member 7)

Further genes annotated to more specific terms (56):
abcb11.2, abcd1, abcd2, abcd3, abcd4, cd36, cd36l, cpt1b, cpt2, crabp1, crabp2, fabp1, fabp2, fabp3, fabp4, fabp6, LOC100488353, LOC101732034, LOC116407702, LOC116407767, mfsd2a, mpc1, mpc2, oc90, pla2g12a,
pla2g12b, pla2g1b, pla2g1bl, pla2g2d, pla2g2e, pla2g3, pmp2, proca1, rbp1, rbp2, rbp5, slc10a1, slc10a2, slc10a3, slc10a4, slc10a6, slc16a12, slc27a2, slc27a3, slc27a4, slc27a6, slc51a, slc51b, slc5a6, slc5a8,
slco1a2, slco1b3, slco1c1, slco2a1, slco3a1, XB5907626

Identifier: GO:0015718
Parent terms: is a carboxylic acid transport
Child terms with annotated genes: acetate transport (1); pyruvate transport (3); bile acid and bile salt transport (12); lactate transport (3); biotin transport (1); creatine transmembrane transport (1); pantothenate transmembrane transport (1); fatty acid transport (40); nicotinate transport (1)
